cycloserine
Rattus norvegicus, DrugCentral

Targets (7):
- Grin3b (glutamate ionotropic receptor NMDA type subunit 3B): pIC50 5.64; ion channel
- Grin1 (glutamate ionotropic receptor NMDA type subunit 1): pIC50 5.13; ion channel
- Grin2b (glutamate ionotropic receptor NMDA type subunit 2B): pIC50 5.64; ion channel
- Grin3a (glutamate ionotropic receptor NMDA type subunit 3A): pIC50 5.64; ion channel
- Grin2a (glutamate ionotropic receptor NMDA type subunit 2A): pIC50 5.64; ion channel
- Grin2c (glutamate ionotropic receptor NMDA type subunit 2C): pEC50 4.74; ion channel
- Grin2d (glutamate ionotropic receptor NMDA type subunit 2D): pIC50 5.64; ion channel
